Organism: Candida albicans SC5314
Source: Gene Ontology annotations
Aspect: biological process
Evidence codes: IBA biological aspect of ancestor; IEA electronic annotation; IMP mutant phenotype

Genes annotated directly (4):
- CAALFM_C702780WA (Ran guanyl-nucleotide exchange factor): acts upstream of or within, IEA
- CDC14 (phosphoprotein phosphatase): acts upstream of or within, IMP PMID:16507592 | involved in, IBA
- CDH1 (Cdh1p): acts upstream of or within, IMP PMID:21398510
- DBF2 (serine/threonine-protein kinase): acts upstream of or within, IMP PMID:19460099 | involved in, IBA

Further genes annotated to more specific terms (3):
- BFA1 (Bfa1p)
- CDC28 (cyclin-dependent serine/threonine-protein kinase)
- KAR9 (Kar9p)

GO term: regulation of exit from mitosis
Any process involved in the progression from anaphase/telophase to G1 that is associated with a conversion from high to low mitotic CDK activity.
Identifier: GO:0007096
Parent terms: is a regulation of mitotic cell cycle phase transition
Regulates: regulates exit from mitosis
Child terms with annotated genes: negative regulation of exit from mitosis (2); positive regulation of exit from mitosis (2)
